Cell type: Kupffer cell, Liver
Species: Homo sapiens
Database: CellMarker 2.0
Cell Ontology: CL:0000091
Papers: The immunology of fibrogenesis in alcoholic liver disease. Archives of pathology & laboratory medicine 2004 (PMID 15504057) | A new approach to isolation and culture of human Kupffer cells. Journal of immunological methods 2007 (PMID 17692868) | All-In-One: Advanced preparation of Human Parenchymal and Non-Parenchymal Liver Cells. PloS one 2015 (PMID 26407160) | Lipopolysaccharide Lowers Cholesteryl Ester Transfer Protein by Activating F4/80(+)Clec4f(+)Vsig4(+)Ly6C(-) Kupffer Cell Subsets. Journal of the American Heart Association 2018 (PMID 29525783) | alpha7-nAChR Knockout Mice Decreases Biliary Hyperplasia and Liver Fibrosis in Cholestatic Bile Duct-Ligated Mice. Gene expression 2018 (PMID 29580318) | Understanding the Heterogeneity of Resident Liver Macrophages. Frontiers in immunology 2019 (PMID 31803196) | Resolving the graft ischemia-reperfusion injury during liver transplantation at the single cell resolution. Cell death & disease 2021 (PMID 34103479)
Tissue: Liver
Condition: normal

Marker genes (10):
- CD163 (CD163 molecule): experiment (PMID 26407160)
- CD68 (CD68 molecule): experiment (PMID 15504057, 17692868, 26407160, 29580318)
- ITGAM (integrin subunit alpha M): experiment (PMID 17692868)
- VSIG4 (V-set and immunoglobulin domain containing 4): experiment (PMID 29525783)
- CD6824: experiment (PMID 34103479)
- CLEC4F (C-type lectin domain family 4 member F): review (PMID 31803196)
- CD14 (CD14 molecule): experiment (PMID 17692868, 26407160)
- FCGR2A (Fc gamma receptor IIa): reported as CD32; experiment (PMID 17692868)
- TIMD4 (T cell immunoglobulin and mucin domain containing 4): review (PMID 31803196)
- ITGB2 (integrin subunit beta 2): reported as CD18; experiment (PMID 17692868)
